LINC00437
Homo sapiens, Enrichr library lncHUB lncRNA Co-Expression

Set type: genes whose expression correlates most with the named gene across public RNA-seq samples
Resource: https://amp.pharm.mssm.edu/lnchub/

Genes (100):
JAM2 CNGA3 CTNND2 PCDHGA12 ATP1A2 ELMOD1 TSC22D4 CTNNA2 SHISA4 MAPK4 CORO2B PCDHGA4 PCDHGA9 ZDHHC15 GPM6B RFX4 SLC1A3 FMN2 QKI PCDHGA6 PCDHGA8 ATP1B2 PCDHGB3 KCNJ10 SRI
FEZ1 NRCAM MAGI2 DENND2A SLC1A2 RAB41 PCDHGB6 SNN ASTN1 FAM131B LRRC4B PNMA8C TUBB2A PCDHGA10 PCDHGC4 BAALC RNF180 RGS6 SPATA6 DNAJC18 SLCO1C1 PSD2 DBX2 OLFM2 PTPRA
PNMA2 KCNIP1 ARNT2 PPP2CB PCDHGA2 HEPN1 CERS1 MLC1 ADGRB2 RGMA NLGN3 C2orf80 TTYH1 PCDHGB1 CHST10 APC HEPACAM GPR37L1 PPP2R2B SFXN5 ANK2 POU3F2 GPM6A GDF1 PTPRZ1
CADM4 PTN PCDHGA11 PCDHGB4 SYT11 NIM1K SALL2 ZNF853 PCDHGA5 PCDHGB5 DCLK2 PCDHGA3 TUBB2B FGF1 PCDHGA7 DTNA CLIP2 PCDHGC5 CACNG7 PCDHGB7 PCDHGB2 RTN3 GFAP SEPTIN7 PCDHGC3
